Gtpbp2
Mus musculus, miEAA, miRTarBase mature

microRNAs (8):
mmu-miR-297b-3p, mmu-miR-669f-3p, mmu-miR-467g, mmu-miR-466a-3p, mmu-miR-466n-3p, mmu-miR-466d-3p, mmu-miR-466e-3p, mmu-miR-669m-3p
